Relations of Homo sapiens ASCL3 in curated interaction databases, through Pathway Commons

ASCL3 interacts with ADIPOR2 (BioGRID) [PMID 35993436]; APP (BioGRID) [PMID 21832049]; C2orf49 (BioGRID) [PMID 33961781]; GTF2A1L (HPRD) [PMID 11784080]; HEMK1 (IntAct/BioGRID) [PMID 32296183]; ID1 (IntAct/BioGRID) [PMID 32296183]; ID4 (BioGRID) [PMID 33961781]; MYOD1 (HPRD) [PMID 11784080]; STON1 (HPRD) [PMID 11784080]; TCF12 (IntAct/BioGRID) [PMID 32296183, 33961781]; TCF3 (IntAct/BioGRID/HPRD) [PMID 11784080, 32296183, 33961781]; TCF4 (IntAct/BioGRID) [PMID 20211142, 32296183, 33961781]; VPS37C (IntAct/BioGRID) [PMID 32296183].